# meiotic attachment of telomere to nuclear envelope

Organism: Schizosaccharomyces pombe
Source: Gene Ontology annotations
Aspect: biological process
Evidence codes: IEA electronic annotation; IMP mutant phenotype

The meiotic cell cycle process in which physical connections are formed between telomeric heterochromatin and the nuclear envelope, facilitating bouquet formation.

Genes annotated directly (2):
- bqt4 (integral nuclear inner membrane protein Bqt4): involved in, IEA
- taz1 (telomere length regulator): involved in, IMP PMID:17632059

Identifier: GO:0070197
Parent terms: is a chromosome attachment to the nuclear envelope; is a meiotic cell cycle process; part of meiotic telomere tethering at nuclear periphery
